GO term: positive regulation of synaptic transmission
Species: Caenorhabditis elegans
Database: Gene Ontology annotations
Description: Any process that activates or increases the frequency, rate or extent of synaptic transmission, the process of communication from a neuron to a target (neuron, muscle, or secretory cell) across a synapse.
Identifier: GO:0050806
Synonyms: up regulation of synaptic transmission; up-regulation of synaptic transmission; upregulation of synaptic transmission
Parent terms: is a positive regulation of cell communication; is a positive regulation of signaling; is a modulation of chemical synaptic transmission
Regulates: positively regulates chemical synaptic transmission
Child terms with annotated genes: positive regulation of neurotransmitter secretion (15); positive regulation of synaptic transmission, cholinergic (17); positive regulation of synaptic transmission, dopaminergic (1); positive regulation of synaptic transmission, GABAergic (4); long-term strengthening of neuromuscular junction (1); positive regulation of synaptic transmission, glutamatergic (3); positive regulation of neuromuscular synaptic transmission (5)
Aspect: biological process
Evidence codes: IDA direct assay

Genes annotated directly (1):
- unc-10 (Rab-3-interacting molecule unc-10): involved in, IDA PMID:11559854

Further genes annotated to more specific terms (32):
slo-2, dys-1, egl-3, sphk-1, spc-1, hlh-17, ric-3, fsn-1, unc-26, sol-1, nca-2, daf-16, vha-12, unc-18, ida-1, unc-32, aex-1, unc-77, molo-1, egl-21, stg-1, aex-3, rpy-1, daf-2, mec-15,
dyb-1, unc-75, egl-8, unc-29, sol-2, rho-1, gar-3
